SPN (Homo sapiens): relations recorded in curated interaction databases

SPN interacts with ARL13B (IntAct/BioGRID) [PMID 32296183]; ATP1A3 (BioGRID) [PMID 33961781]; ATR (BioGRID) [PMID 33961781]; CD44 (HPRD) [PMID 9472040]; CLCA4 (BioGRID) [PMID 32296183]; CTNNB1 (HPRD) [PMID 15003504]; CTSA (BioGRID) [PMID 32296183]; CXCL16 (BioGRID) [PMID 32296183]; CYBC1 (IntAct/BioGRID) [PMID 32296183]; DAXX (BioGRID/HPRD) [PMID 11773067]; DICER1 (IntAct) [PMID 25446899]; DYM (BioGRID) [PMID 33961781]; EIF2B1 (BioGRID) [PMID 33961781]; EIF2B2 (BioGRID) [PMID 26186194, 33961781]; EIF2B3 (IntAct/BioGRID) [PMID 26186194, 28514442, 33961781]; EIF2B4 (BioGRID) [PMID 26186194, 33961781]; EIF2B5 (BioGRID) [PMID 26186194, 33961781]; ERGIC3 (IntAct/BioGRID) [PMID 32296183]; EZR (BioGRID/HPRD) [PMID 9616160]; FANCD2 (BioGRID) [PMID 33961781]; FYN (HPRD) [PMID 9603925]; GALNT12 (BioGRID) [PMID 33961781]; GBF1 (BioGRID) [PMID 33961781]; HEATR1 (BioGRID) [PMID 33961781]; ICAM1 (HPRD) [PMID 1683685].
SPN interacts with ICAM2 (HPRD) [PMID 9472040]; IPO11 (BioGRID) [PMID 33961781]; KIF14 (BioGRID) [PMID 33961781]; LGALS1 (BioGRID/HPRD) [PMID 10490978, 33961781]; LGALS3 (BioGRID) [PMID 33961781]; LGALS8 (BioGRID) [PMID 33961781]; LMNA (BioGRID) [PMID 24623722]; MAN2B2 (BioGRID) [PMID 33961781]; METTL9 (BioGRID) [PMID 33961781]; MSN (BioGRID/HPRD) [PMID 9472040, 9616160]; MTOR (BioGRID) [PMID 33961781]; MYADM (BioGRID) [PMID 33961781]; NCAPG2 (BioGRID) [PMID 33961781]; NCDN (BioGRID) [PMID 33961781]; NUP160 (BioGRID) [PMID 33961781]; NUP85 (BioGRID) [PMID 33961781]; PBXIP1 (BioGRID) [PMID 33961781]; PEX19 (BioGRID) [PMID 33961781]; PI4KA (BioGRID) [PMID 33961781]; PLP2 (IntAct/BioGRID) [PMID 32296183]; PPFIBP1 (BioGRID) [PMID 33961781]; RDX (HPRD) [PMID 9472040]; SAAL1 (BioGRID) [PMID 26186194, 33961781]; SGTA (IntAct/BioGRID) [PMID 32296183]; SHMT2 (BioGRID) [PMID 22658674].
SPN interacts with SIGLEC1 (HPRD) [PMID 11238599]; SLC39A11 (IntAct/BioGRID) [PMID 26186194, 28514442, 33961781]; SPAG9 (IntAct/BioGRID) [PMID 28514442, 33961781]; THADA (BioGRID) [PMID 33961781]; TNPO2 (BioGRID) [PMID 33961781]; UBQLN2 (IntAct/BioGRID) [PMID 32296183]; XPO4 (BioGRID) [PMID 33961781]; YTHDC1 (BioGRID) [PMID 34048709].
SPN is in a complex with KPNB1 (CORUM) [PMID 12095920]; SMN1 (CORUM) [PMID 12095920]; SMN2 (CORUM) [PMID 12095920].